# TCF7L2

Organism: Homo sapiens
Source: miEAA, NPInter precursor

microRNAs (4):
hsa-mir-411, hsa-mir-206, hsa-mir-122, hsa-mir-148b
